# lateral part of r7B

Organism: Mus musculus
Source: Enrichr library Allen Brain Atlas
Set type: genes expressed above or below the brain average in a brain structure
Resource: http://www.brain-map.org/

Up-regulated or higher (301):
Ptprt, Cd79a, Nfe2l2, Zscan29, Wdr72, Stox1, Dmrta1, Mrpl33, Tas2r138, Adgre1, Mapk12, Fmn1, Relb, Scn9a, Gpha2, FAM90A1, Vwc2l, Dock8, Ints9, Nrap, Nlrp9b, Kcna7, Zfp618, Actbl2, Irgm1,
Kctd5, Col5a2, Or13g1, Engase, Pou4f1, Mospd3, Birc3, Frs3, G6pc1, Hnrnpr, S100a10, Ttbk1, Fcgbp, Scaper, Cav1, Taf1d, Thsd4, Angptl6, Gucy2f, Ucp3, Rpp21, Tmem128, Pik3cg, Mrpl30, Tph2,
Ciao2a, Nsun6, Kdm5d, Tnfsf18, Evx2, Ccno, Amdhd2, Nrg4, Khk, Mesp2, F11, Dpysl4, Gp9, Fgf20, Setbp1, Fshb, Mc3r, Nodal, Qrsl1, Vegfd, Tas1r3, Rnf222, Agr2, Prkab1, Ccne2,
Asb14, Parp16, Wdr89, Med8, Shh, Pigf, Gna14, ERVFRD-1, Thtpa, Lum, Pilrb1, Adam19, Prrx2, Lad1, Gphb5, Tnnt2, Nod2, Axin1, Exosc1, Itpr3, Xpnpep2, Ccr6, Wbp2nl, Tigd4, KIAA1751,
Wnt8b, C2cd4a, Awat1, Pde8a, Calcr, Tap1, Lrsam1, Mmp3, Nudcd2, Rnf213, Bet1l, Krt4, Zp3, Slc18a1, Gemin5, C8ORF74, Tmem219, Prss35, Ing1, Igbp1, C16ORF78, Ptprm, Kiss1, Slc15a5, Snx8,
Ttc9c, Cass4, Prrg1, H3c8, Plac8, TAS2R1, Hectd3, C16ORF62, Trdn, Edaradd, Casp8ap2, Lims1, Barhl1, Bpifc, Ggct, Il10ra, Tnfrsf11b, Ly6g6d, Wnt10b, Rbm4b, Smpx, Msgn1, Slc22a2, C10ORF2, Gpn3,
Rcc1l, Gtf3c5, Rap2c, Or4m1, Hilpda, Grap2, Popdc2, Frg1, KIAA1324L, Cideb, Srms, Tm7sf2, Hal, Dnai7, Yipf7, Igsf6, Il12rb1, Fam111a, Il6ra, CXORF23, Phox2a, Patl2, Sema4a, Tjp3, Pou4f3,
Bik, Prodh2, Or4c3, Prss42, Btn1a1, Sycn, Slc1a7, Crabp2, Flt3l, Thada, Pcyt1b, Ube2q2, Prune2, Dnali1, She, Pcnx3, Cln8, Gpx7, Jak3, Ahsg, Rab44, Foxr1, Wnt4, Edem1, Unc119,
Elof1, Lsm2, Htr7, Aanat, Zdhhc19, ZNF362, Gtf3a, Usp50, Dlx2, Snip1, St8sia4, Gbx2, Zmpste24, Ddx60, Fam149b, Cd300lf, Cyp7a1, Mall, Spn, Ddb2, Apoa5, Heatr6, ZNF559-ZNF177, Tnni3k, Naf1,
Ambn, Bpifa3, Morn5, Fam170b, Siah3, Zp2, Smo, Samd3, Tbx15, Foxa3, Apoa1, Gsdme, Vps50, Wnt2b, Otop3, Abtb2, Chpt1, Krt28, Wdfy4, Ano2, Htr6, Tmc4, Edn2, Ppp1r27, MS4A6A,
Folr2, Tmtc2, CALML5, Or4k1, Asb11, Zfp69, Pgc, Ankar, Ccdc34, C1ORF74, Or10v1, Dio1, Crygs, Col14a1, Irak3, Znrf4, Tnni3, Klf1, Shq1, LOC100505478, Itga1, Ghrh, S100a14, Dapl1, Lamp3,
Slc10a5, Cyp1b1, Gpr183, Zhx3, Il18rap, Fbxo17, Pspn, Mboat1, Dbh, Zfp654, Zdhhc21, Nr1h3, Hmx1, Phkg1, Ccs, Sycp3, TAS2R60, Ccr4, Or2c1, Nek11, KIAA1919, Best2, Rwdd2b, Slc33a2, Shroom1,
Alkbh3

Down-regulated or lower (300):
Malt1, Hnrnpl, Olah, Alas1, Gja1, C1qc, Mat2a, Naxe, Hacl2, Cdc27, Tspan15, Nedd8, Barhl2, Optc, Aplp2, Slc39a7, Srsf2, Atxn2l, Gdf6, Sh3pxd2b, Zfp12, Ttc23l, Cert1, Ddah1, Cd47,
Mettl25b, F8, Paip2, Clk4, Hmg20a, Atp6v1c1, Smarca2, Olig2, Mrpl2, Ahsa1, Bptf, Armc1, Fxn, Cpox, Pisd, Plagl1, Chgb, Kcnf1, Prepl, Rpl11, Matr3, Dctn1, Pank3, Acin1, Sparcl1,
Rad51, Prpf6, Cst3, Mansc1, C17ORF70, Dis3l2, Rln1, Ndufs3, Mbip, Otud6a, Pde6d, Zfp664, Elmo2, Ccnl2, Sdccag8, Prrc2c, Neu3, Eef1a1, Uggt2, Pex16, Acadvl, Scg5, Gabbr1, Zdhhc7, Pgpep1,
Aida, Psmb11, Pkd1, Acox1, Mdh1, Shank2, Iffo2, Cct2, Tpsg1, Sgms1, Api5, Tmpo, Naa35, Abhd13, Ttyh1, Syngr3, ZNF780A, C7ORF25, Sobp, Plec, HMP19, Slc71a2, Syt6, Tafa3, Usp24,
Kcnj9, Thrap3, C10ORF54, Cd200r1l, Dnm1, Rgs13, Eif2ak2, Rnase13, Tmem132a, Mlf2, Ndufb11, Rpl31, Klf4, Actb, Blk, Sdha, Rpf2, Rpl10, Vegfa, Chrnb2, Gga1, Eif3c, Cavin3, Eps8l2, Vtn,
Zhx2, Amotl2, Prrc2a, Ucn, Rfwd3, Kat2a, Syne1, Agbl5, LOC102288414, Clip2, S100a8, Itm2b, Mak, Flcn, Ppp2r2c, Cyp20a1, Rangap1, Kynu, Ctsf, Rab11fip3, Atp1b2, Tmem59l, Bicdl2, Ocln, Maff,
Rbbp7, Nucks1, Sox8, Fam20a, Pdx1, Esam, Ptk2, Cstf3, Vash1, Ubtf, ZNF91, Retreg2, Nktr, Lancl1, Lrrc4b, Psmd4, Slc6a1, Stx1b, Slc25a27, Whr1, Nob1, Pcdha6, Metap2, Fbxo4, Ddx5,
Rhpn2, Bcar3, Tspan3, Bclaf1, Pum1, Pnpla1, Sos1, Gdi1, Dgat2, Rbm34, Asrgl1, Scrn1, C16ORF91, Fgf3, Dpep2, App, Zp1, Pes1, C1ORF43, Zfp74, Map3k12, Nxph3, P4hb, Med17, Esco1,
Igfbpl1, Atp2b3, Unc80, Reep5, Plcl2, Rtn4, Anapc16, Hsp90ab1, Pthlh, Sap130, Smap2, Polr2d, Cilk1, Tpm3, Gria2, Atp6v0a2, Ythdf3, Med29, Tial1, Hnrnph1, Ubp1, Mpv17l2, Kansl1, Sncb, Kdm5b,
Fcsk, Tifab, Il10rb, Eif5a, Pigyl, Myt1l, Utp11, Spag9, Slc17a9, Ifnar1, Atp6v1e2, Krabd3, Smarcd1, Anks4b, Lztr1, Puf60, Gpr162, Slc27a1, Tnrc6b, Fxr2, Hnrnpu, Zcchc18, Nr2f2, Sh2b1, Ppp1r18,
Pla2g4e, Tmc8, Ereg, Mpp3, Fkbp15, Gabrg2, Gprasp1, Cnot3, Slc29a3, Fkbp10, Dnajc4, Adgrl3, Glipr1l2, Syne2, C21ORF2, Rab11b, Olfml3, Psmd3, Ccnt2, Sdhc, Acvrl1, Armc5, Cirsr, Imp3, Ilk,
C12ORF55, Atat1, E2f1, Lratd2, Psap, Commd7, Tmem68, Pou3f2, Pbx2, Senp2, Ctnnb1, Aldh3a2, Svbp, St8sia2, Fbxo22, Mprip, Paf1, Cabin1, Ctdsp2, Gjc1, Zscan22, Bdkrb1, Gapdh, Inpp1, Cd300a
